# regulation of ERK1 and ERK2 cascade

Organism: Macaca mulatta
Source: Gene Ontology annotations
Aspect: biological process
Evidence codes: IBA biological aspect of ancestor; IEA electronic annotation

Any process that modulates the frequency, rate or extent of signal transduction mediated by the ERK1 and ERK2 cascade.

Genes annotated directly (4):
- IL1A (interleukin 1 alpha): involved in, IBA
- IL1B (interleukin 1 beta): involved in, IBA; IEA
- STYX (serine/threonine/tyrosine interacting protein): involved in, IBA; IEA
- TRAF7 (TNF receptor associated factor 7): involved in, IBA; IEA

Genes annotated directly: involved in, IEA (17):
- APIP (APAF1 interacting protein)
- BTLA (B and T lymphocyte associated)
- CCN1 (cellular communication network factor 1)
- EPHA2 (EPH receptor A2)
- EPHA7 (EPH receptor A7)
- EPHB1 (EPH receptor B1)
- ERBB2 (erb-b2 receptor tyrosine kinase 2)
- FN1 (fibronectin 1)
- PKHD1 (PKHD1 ciliary IPT domain containing fibrocystin/polyductin)
- PTPN6 (protein tyrosine phosphatase non-receptor type 6)
- RASGRP1 (RAS guanyl releasing protein 1)
- ROS1 (ROS proto-oncogene 1, receptor tyrosine kinase)
- RRAS (RAS related)
- SYK (spleen associated tyrosine kinase)
- TNFRSF14 (TNF receptor superfamily member 14)
- YWHAZ (tyrosine 3-monooxygenase/tryptophan 5-monooxygenase activation protein zeta)
- ZDHHC17 (zinc finger DHHC-type palmitoyltransferase 17)

Further genes annotated to more specific terms (166):
HRAS, SPRY1, ZNF346, ARHGAP8, NHERF1, PDE8A, P2RY6, TIRAP, EZR, ICAM1, KDR, AGER, RAMP3, DUSP29, DUSP10, AIFM3, HTR2B, HAND2, ADIPOQ, ALOX15, TREM2, DLG1, RANBP9, PHB1, PTPRR,
SPRED3, DUSP7, LMO3, SPRED1, PDGFRB, CHRNA7, APOE, ALKAL2, MAP2K1, OR2AT4, GSTP1, PLA2G5, FGG, FGF19, NECAB2, GPR183, PTPN11, ERBB4, GPER1, PTK2B, FLCN, TEK, DUSP26, ADRB3, IGF1,
TNFSF11, CD44, NTRK1, PTPRC, HTR2A, NPS, SEMA7A, NPSR1, PYCARD, APP, BMPER, PLA2G2A, PIN1, PTPN1, DUSP15, A0A5F8AGB5, MAP3K12, FSHR, AGGF1, TGFB1, IL26, SEMA6A, DAB2IP, TLR4, FGF1,
PDGFA, DUSP6, PTPN22, F2R, TNFRSF11A, EPHA4, TNIP1, SPRY2, PRKD2, CXCL17, CHI3L1, MFHAS1, NOX4, CRKL, CD74, CD36, PDGFRA, EMILIN1, FBLN1, DUSP9, ARRB1, GPR55, FFAR4, NOTCH2, FLT4,
CCL21, PRKCZ, CCL19, DENND2B, SPRY4, CCL3, FERMT2, NLRP6, MT3, PDGFC, ACKR3, BMP2, FGF23, GLIPR2, FGB, TRPV4, ARRB2, SRC, MOS, NRG1, NOTCH1, FGF21, CCN2, GCG, FPR2,
OPRM1, NDRG4, PHB2, HAVCR2, THPO, SYNJ2BP, EPHB2, RAPGEF2, FGF4, C5AR1, MAPK3, CSF1R, EGFR, DNAJC27, HTR2C, A0A1D5QE29, SPRED2, CCR1, F2RL1, PDGFD, PDGFB, ANGPT1, NODAL, SLAMF1, SPRY3,
FGFR3, DSTYK, BRAF, SERPINF2, A0A5F7ZV16, PRXL2C, GCNT2, CARD9, PSCA, ATF3, PTPN2, GAREM1, CALCR, SCIMP, ALKAL1, DUSP4

Identifier: GO:0070372
Synonyms: regulation of ERK1 and ERK2 signaling pathway; regulation of ERK1 and ERK2 signalling pathway; regulation of ERK1/2 cascade
Parent terms: is a regulation of MAPK cascade
Regulates: regulates ERK1 and ERK2 cascade
Child terms with annotated genes: negative regulation of ERK1 and ERK2 cascade (42); positive regulation of ERK1 and ERK2 cascade (129)
